Organism: Homo sapiens
Source: TransmiR v3, literature

Repressed microRNAs (3):
- hsa-mir-17: periodontal ligament stromal cell, ChIP; PMID 29691366
- hsa-mir-376a: PMID 25613642
- hsa-mir-873: MDA-MB-231, ChIP; PMID 32711380

Transcription factor: HDAC9 (histone deacetylase 9)
